# TFCP2L1

Organism: Homo sapiens
Source: Harmonizome dataset ChEA Transcription Factor Targets
Set type: transcription factor
Association: target gene-transcription factor associations from low-throughput or high-throughput transcription factor functional studies
Measurement: association by data aggregation

transcription factor CP2-like 1.  (NCBI Entrez Gene Database, 29842)

Genes (1912):
A4GALT, AAK1, AARS1, AASDHPPT, ABCA8, ABCB6, ABCC4, ABCF2, ABCG4, ABHD1, ABHD10, ABHD4, ABL1, ABLIM2, ACAD8, ACADSB, ACER2, ACKR3, ACOT7, ACOT8, ACP2, ACP5, ACTG1, ACTL7A, ACTN4,
ACTR1A, ACTR2, ACTR3, ACY1, ADAM17, ADAM23, ADAMTS17, ADAMTS19, ADAMTSL4, ADARB1, ADD1, ADGRB2, ADGRG1, ADGRV1, ADHFE1, ADIPOR1, ADM, ADNP, ADPRHL1, AFAP1L1, AFG1L, AFG3L2, AGPS, AHCTF1, AHDC1,
AHNAK, AIFM2, AIG1, ALDOA, ALOX12, ALX4, AMER3, AMN, AMOTL2, AMT, ANAPC10, ANAPC11, ANGPTL2, ANKH, ANKLE2, ANKRD11, ANKRD13A, ANKRD27, ANKRD33B, ANKRD34A, ANKRD9, ANKS3, ANLN, ANO6, ANXA8,
AP1G1, AP1G2, AP1S1, AP2A2, AP3B1, AP5B1, APBA2, APEX1, APH1B, APLNR, APOA1, APOO, AQP3, ARAP1, ARF6, ARFGAP2, ARFGAP3, ARHGAP12, ARHGAP17, ARHGAP29, ARHGAP45, ARHGAP9, ARHGEF10, ARHGEF12, ARHGEF19,
ARHGEF39, ARHGEF9, ARID1A, ARID3A, ARID3C, ARID4A, ARIH1, ARL15, ARL4A, ARL4D, ARL5B, ARL6, ARMC10, ARMCX1, ARMH1, ARPC1A, ARPC2, ARPC4, ARRDC1, ARRDC5, ARV1, ARVCF, AS3MT, ASAP3, ASPSCR1,
ASRGL1, ATE1, ATF1, ATF3, ATG16L1, ATG4B, ATOSB, ATOX1, ATP10D, ATP12A, ATP1A1, ATP1B1, ATP5F1C, ATP5MJ, ATP5PF, ATP6V0A1, ATP6V0B, ATP6V0D1, ATP6V0D2, ATP6V1A, ATRAID, ATXN2L, AVPR1A, AZIN1, B3GALT5,
B3GNT8, B4GALNT4, B4GALT1, B4GALT4, B4GALT5, B4GALT7, BABAM2, BAG3, BAG6, BAIAP2L1, BAMBI, BAZ2A, BCAM, BCAR1, BCAT1, BCAT2, BCL6B, BCL9L, BCLAF3, BCR, BEND5, BICD1, BIN1, BIN3, BMP2K,
BMPER, BMPR2, BOLA1, BOLA3, BOP1, BRAT1, BRD4, BRDT, BRI3BP, BRME1, BRPF1, BRWD1, BSCL2, BSPRY, BTAF1, BTF3, BTG1, BTG3, C16orf54, C16orf90, C1QL3, C20orf96, C21orf91, C2CD4C, C2orf76,
C3orf62, C5orf22, C5orf34, C6orf89, C8orf48, CA14, CA3, CABIN1, CABYR, CACNA1G, CACNA1H, CACTIN, CADPS, CALCOCO1, CALHM5, CALM1, CAMK1, CAMK1D, CAMK2G, CAMKMT, CAND2, CANT1, CANX, CAPN1, CAPN5,
CAPRIN2, CARS1, CASP8AP2, CASS4, CAST, CASTOR1, CASTOR3P, CASZ1, CBR3, CBX8, CC2D1A, CC2D1B, CCAR1, CCDC117, CCDC14, CCDC15, CCDC160, CCDC3, CCDC40, CCDC68, CCDC71, CCDC87, CCHCR1, CCN2, CCNA1,
CCNA2, CCNC, CCND1, CCND3, CCNE2, CCNF, CCNG1, CCNL1, CCNL2, CCNT2, CCSAP, CCSER2, CCT4, CD151, CD164, CD244, CD80, CDC16, CDC20, CDC23, CDC42EP1, CDC42EP4, CDC42EP5, CDC42SE2, CDCA4,
CDCA7, CDHR1, CDK12, CDK18, CDK19, CDK2, CDK2AP2, CDKL3, CDKN1A, CDKN1B, CDKN2AIP, CDKN2B, CDKN2C, CDKN2D, CDNF, CDPF1, CDR2L, CDRT4, CDS1, CDS2, CEBPG, CELSR1, CELSR2, CELSR3, CENPK,
CENPU, CEP128, CEP41, CEP55, CEP57, CEP95, CEPT1, CERKL, CERS5, CETN2, CFAP119, CFAP210, CFAP298, CFAP299, CFAP52, CFL1, CGAS, CHD9, CHIC2, CHP2, CHPF, CHPT1, CHRND, CHTF8, CIAO2A,
CIMAP2, CINP, CISH, CITED2, CKLF, CLCN2, CLDN3, CLDN5, CLDN9, CLDND1, CLEC2D, CLIC3, CLK4, CLMB, CLN8, CLNS1A, CLOCK, CLTA, CLYBL, CMC1, CMKLR2, CMTM7, CNGA4, CNIH4, CNNM1,
CNNM2, CNOT10, COBL, COBLL1, COG4, COL2A1, COMMD2, COPB1, COPE, COPS4, COPS7A, COPS8, COQ10B, CORO1A, CORO2B, COX14, COX5B, CPAP, CPEB1, CPT1A, CPT1B, CRABP1, CRAT, CRCP, CREB3,
CRIPTO, CRISPLD1, CRKL, CROT, CRYAA, CRYBA2, CSNK1A1, CSRP2, CST3, CSTF2, CSTF3, CTBP1, CTC1, CTDSPL2, CTNNA1, CTNNAL1, CTNNB1, CTSD, CUEDC1, CUL4A, CUTA, CXADR, CXXC5, CYB5B, CYBA,
CYP1B1, CYP24A1, CYP26A1, CYP2S1, CYP39A1, CYP4F3, CYTH1, DAAM1, DAB1, DAB2, DAB2IP, DACT3, DAD1, DAG1, DAP3, DBR1, DCAF12, DCP1A, DCTN4, DCUN1D3, DCUN1D4, DDAH1, DDB2, DDIT4L, DDX42,
DDX49, DDX5, DEAF1, DEGS2, DENND1A, DEPDC1B, DEPDC7, DERL2, DERL3, DEUP1, DGAT2, DGUOK, DHCR7, DIAPH3, DICER1, DIMT1, DIPK1B, DISP3, DIXDC1, DLGAP4, DLL1, DMAC1, DNA2, DNAAF10, DNAAF5,
DNAAF6, DNAH14, DNAI1, DNAI3, DNAI4, DNAI7, DNAJA1, DNAJA3, DNAJB11, DNAJB13, DNAJB6, DNAJB8, DNAJC1, DNAJC10, DNAJC16, DNAJC22, DNAJC5, DNM1L, DNPEP, DNTTIP2, DOC2B, DOCK1, DOCK8, DOK5, DPCD,
DPF1, DPH3, DPH6, DPM1, DPYSL2, DRAP1, DRAXIN, DSTN, DSTYK, DTX2, DUSP10, DUSP18, DUSP6, DUT, DVL3, DYNLRB2, DYNLT2B, DYNLT4, E2F1, E2F6, E2F7, EBAG9, ECI1, ECT2, EDF1,
EEF1AKMT1, EEF1D, EEF2, EEF2KMT, EFCAB14, EFHD2, EGR4, EIF2A, EIF4E1B, EIF5A, ELF3, ELFN2, ELL3, ELMO3, ELMOD2, ELOC, ELOVL7, EMB, EMC10, EMD, EMID1, EML4, ENDOD1, ENO1, ENOPH1,
ENTPD5, ENTREP3, ENY2, EOGT, EP400, EPHB3, EPHX3, EPM2AIP1, EPRS1, EPS15, ERBIN, ERCC8, ERI2, ESYT2, ESYT3, ETFDH, ETNK2, EXOC2, EXOG, EXT1, FA2H, FABP3, FAF1, FAM110C, FAM117B,
FAM13B, FAM149B1, FAM162A, FAM168A, FAM219B, FAM221B, FAM229B, FAM234A, FAM53A, FANCA, FANK1, FAT1, FBLN1, FBXL13, FBXL14, FBXL15, FBXL3, FBXL4, FBXL5, FBXO15, FBXO27, FBXO36, FBXO6, FCF1, FCGR2B,
FCGRT, FCHO2, FECH, FERRY3, FETUB, FGF17, FGF19, FGG, FIGNL1, FKBP1B, FKBP3, FKBP4, FKRP, FLVCR1, FMNL3, FMR1, FNDC3A, FOXJ3, FOXP2, FOXP4, FTSJ3, FUBP1, FUT4, FUT8, FUT9,
FXN, FXYD4, FXYD5, FYRD1, FYTTD1, FZD6, GAA, GABARAPL1, GABPB1, GABRP, GAD2, GADD45A, GADD45G, GAL3ST4, GALK2, GALNT13, GALNT14, GALNT18, GAMT, GAS1, GAS2L1, GATAD2A, GBA1, GCA, GCNT2,
GDPD5, GET4, GFPT1, GFRA3, GFRA4, GFUS, GGA1, GGNBP1, GGTA1P, GHDC, GINS2, GJA1, GJB3, GJC1, GLI2, GLRX3, GLS, GLUD1, GMCL1, GMFG, GNAI2, GNB1L, GNB2, GNPDA1, GOLGA1,
GOLM2, GPATCH1, GPATCH11, GPBP1, GPC6, GPHN, GPN2, GPR107, GPR12, GPR137, GPR146, GPRC5A, GPT2, GPX1, GRB14, GRIA4, GRN, GSC, GSTM2, GSTZ1, GTF2A1, GTF2I, GTF3C3, GTF3C5, GTPBP8,
GTSE1, GUCA2A, GUF1, GUK1, GULP1, GXYLT1, GZF1, H1-10, H2AC11, H2BC13, H2BC7, H3C4, H4C14, H6PD, HAAO, HABP4, HACD4, HADHA, HAGH, HAGHL, HAND1, HARBI1, HARS1, HAS3, HAUS8,
HCCS, HCK, HDAC3, HDAC6, HDGF, HEATR5B, HECTD3, HECW2, HERPUD2, HES3, HES6, HEXB, HHEX, HIBCH, HIF1A, HIF3A, HIGD1A, HILPDA, HINT3, HIP1, HIRA, HIVEP1, HIVEP2, HLTF, HMGA1,
HMGB2, HMGN5, HMGXB4, HNRNPLL, HOOK2, HOOK3, HOXC12, HOXD1, HOXD9, HPDL, HPS1, HPS6, HS2ST1, HS6ST1, HSD17B11, HSF1, HSH2D, HSP90B1, HSPA14, HSPA1L, HSPA5, HSPA8, HSPB1, HSPB8, HSPBAP1,
HSPD1, HSPE1, HTR1B, HTR2C, HTRA1, HTRA4, IAH1, ICA1, ICA1L, ICMT, ID3, IDH3A, IDNK, IDUA, IFITM3, IFNAR1, IFT22, IFT27, IGFALS, IGFBP2, IGFBP5, IGSF5, IGSF9, IL10RA, IL17RB,
IL17RC, IL17RD, IL34, ILK, IMPA2, IMPDH2, INAVA, ING3, INPP5J, INSL3, INSM2, INTS10, INTS11, INTS3, INTS6, INVS, IPMK, IRAK1BP1, IRF1, IRF9, IRX1, ISOC1, ITFG1, ITGA11, ITGA5,
ITGAV, ITGB5, ITM2B, ITPKA, IVD, IVNS1ABP, IWS1, JAK3, JKAMP, JPT2, KANK1, KANK2, KANSL3, KAT8, KATNB1, KCNAB2, KCNB1, KCNC2, KCNC4, KCNIP3, KCNJ4, KCNJ8, KCNK4, KCNMA1, KCNT2,
KCTD12, KCTD19, KCTD21, KCTD4, KCTD9, KDM5C, KDM6B, KHDRBS3, KICS2, KIF18B, KIF1B, KIF21A, KIF26B, KIF3C, KIF5C, KIFC2, KIN, KIR3DL2, KIRREL2, KIT, KLF13, KLF8, KLHL2, KLHL25, KLHL34,
KLHL4, KLK9, KMT2B, KMT5C, KPNB1, KRABD3, KRCC1, KRT222, KRT23, KRTAP5-5, L3HYPDH, LACTB2, LAMA5, LAPTM5, LARGE1, LARP4B, LARS2, LBR, LCK, LCLAT1, LDHAL6B, LDLR, LDLRAD3, LEMD3, LENG8,
LEO1, LEPROT, LGR6, LGTN, LHB, LIF, LIMK1, LIMS1, LIN9, LIPH, LITAF, LLGL1, LMBR1L, LNPEP, LNPK, LNX2, LOC100129924, LOC100652824, LOC101928991, LOC646862, LONRF1, LOXL2, LPCAT3, LRCH1, LRFN2,
LRP12, LRP2, LRRC42, LRRC45, LRRC61, LRRC8A, LRRC8B, LRRC8D, LRRFIP1, LRRN4, LRRN4CL, LSM11, LSM2, LTAP1, LTC4S, LY6G6E, LY75, LY96, LYN, LYRM1, MACO1, MAD2L1, MAD2L1BP, MAEL, MAF1,
MAFG, MAFK, MAML1, MAN1B1, MANEAL, MAP1LC3B, MAP2K2, MAP2K3, MAP2K7, MAP3K1, MAP3K10, MAP3K12, MAP3K5, MAP3K9, MAP4K2, MAP7, MAP7D1, MAPK14, MAPK4, MAPK6, MAPK9, MAPKAPK5, MAPRE3, MARK3, MARK4,
MAT2B, MAVS, MBD3, MBD4, MCAM, MCF2, MCM3AP, MCM4, MCOLN1, MDM2, ME2, MED12, MED19, MED21, MED23, MED27, MESD, METTL17, METTL21A, METTL26, MFSD1, MFSD11, MGAT2, MGST3, MIB2,
MICAL2, MID1, MID1IP1, MIEF2, MIF, MINAR1, MIP, MIPEP, MKKS, MKRN1, MLH1, MLPH, MMAA, MMD2, MME, MMGT1, MMP11, MMS19, MND1, MNMIP1, MNT, MOB1B, MOBP, MON1A, MON1B,
MON2, MORC3, MOV10, MPC1, MPG, MPHOSPH8, MPLKIP, MPND, MPV17L, MRM2, MRPL17, MRPL18, MRPS16, MRPS24, MRPS31, MRPS35, MRTO4, MSH5, MSH6, MSLN, MTCH2, MTHFD1, MTIF2, MTMR12, MTMR14,
MTRFR, MTVR2, MUM1, MXD3, MXD4, MYB, MYBBP1A, MYH9, MYL12A, MYO1C, MYO1E, MYO5A, MYO9B, N4BP2, N4BP3, NAA50, NAAA, NACC1, NAP1L5, NAPSA, NARF, NAV1, NCKAP5L, NDRG1, NDUFAF3,
NDUFS7, NECTIN2, NEDD4L, NEFL, NEIL2, NEK8, NEURL1B, NF2, NFKBIZ, NFX1, NGRN, NHERF1, NIBAN1, NIBAN2, NIP7, NIPSNAP2, NKAIN4, NKD2, NKTR, NKX3-1, NLRP10, NLRP14, NME3, NMRAL1, NMT2,
NOD2, NOP58, NOSIP, NOTCH1, NPAS1, NPFFR2, NPHP4, NPR2, NQO2, NR1D2, NRARP, NRBF2, NRROS, NRTN, NSD2, NSDHL, NSG2, NSRP1, NSUN6, NSUN7, NT5DC1, NTF3, NTMT1, NTN3, NUB1,
NUBP1, NUBP2, NUCB2, NUDCD1, NUDCD3, NUDT16, NUDT2, NUDT6, NUF2, NUFIP1, NUP107, NUP210, NUP214, NUP50, NUP54, NUTF2, NWD1, NXF1, NXNL1, NXPH1, OAF, OASL, ODF2, ODR4, OGA,
OLIG2, OMA1, ONECUT3, OPLAH, ORAI1, ORAI3, ORC5, OSBPL1A, OSTF1, OTOS, OTUD4, OXGR1, OXR1, PABPC1, PABPC4, PAK4, PAK5, PALM2AKAP2, PALM3, PALS2, PAM16, PANK1, PANX1, PAQR6, PARD6B,
PARN, PARP12, PARS2, PAX9, PAXIP1, PBX4, PCCB, PCDH1, PCDHGA6, PCDHGA9, PCF11, PCID2, PCIF1, PCMTD1, PCOLCE, PDCD10, PDCD2, PDCL3, PDE5A, PDE8A, PDGFC, PDHB, PDHX, PDIA4, PDIK1L,
PDK1, PDK3, PDLIM5, PDSS1, PDXK, PDZD11, PDZK1IP1, PEG3, PELI1, PES1, PEX11B, PGM3, PGRMC1, PHACTR4, PHETA1, PHF1, PHF6, PHF8, PHKB, PHOSPHO2, PIGL, PIGX, PIH1D2, PIK3R3, PIP4K2C,
PIP4P2, PIP5K1B, PITX2, PKD2, PKDREJ, PLA2G2C, PLCB1, PLCXD1, PLEKHA2, PLEKHA3, PLEKHF2, PLEKHG3, PLEKHG5, PLEKHM3, PLIN2, PLPPR1, PLS1, PLXNA1, PM20D1, PMAIP1, PMPCA, PNO1, PNPLA2, POC5, POFUT3,
POLI, POLR1B, POLR1C, POLR1D, POLR1F, POLR1H, POLR2E, POLR2H, POLR2I, POLR3D, POLR3GL, POMK, PON1, PON3, POP7, POPDC1, POU4F1, POU4F3, POU5F1, PPA1, PPARD, PPFIA3, PPFIBP1, PPFIBP2, PPHLN1,
PPM1D, PPM1H, PPM1K, PPP1CB, PPP1CC, PPP1R13B, PPP1R14D, PPP1R3C, PPP1R7, PPP1R9B, PPP2CB, PPP2R2A, PPP2R5C, PPP4R3B, PPP6R1, PPP6R3, PPWD1, PRAF2, PRAG1, PREPL, PRKAB1, PRKCB, PRKCH, PRKG1, PRKG2,
PRKRIP1, PRMT2, PROS1, PRPF3, PRPF6, PRPS1, PRR14, PRR15L, PRR3, PRRC1, PRRG2, PRRT3, PRSS27, PRTG, PRXL2A, PSAP, PSD, PSMB2, PSMB6, PSMD12, PSMD8, PSME2, PSME3IP1, PSME4, PTDSS1,
PTDSS2, PTGER3, PTMA, PTMS, PTP4A1, PTPN20, PTPN23, PTPN4, PTTG1, PWWP2B, PXK, PYCR2, PYGO2, PYM1, QARS, QRICH1, RAB11FIP4, RAB15, RAB17, RAB1A, RAB21, RAB25, RAB39A, RAB3A, RAB40B,
RAB44, RAB4A, RAB5A, RAB5C, RAB6A, RABEP2, RABL3, RACGAP1, RACK1, RAD51AP1, RAD52, RALB, RALBP1, RALY, RAMP3, RAN, RANBP3L, RAP1GDS1, RAP2A, RAPGEF3, RASA2, RASAL2, RASD1, RASGEF1B, RASGRP3,
RASSF7, RB1CC1, RBBP7, RBBP8, RBM14, RBM18, RBM24, RBM26, RBM4, RBM6, RBMX, RBMXL2, RBPJL, RBPMS, RBPMS2, RCL1, RCN1, RCOR3, RDM1, RECQL4, REEP4, RELL1, RENBP, REV1, RFNG,
RFX7, RGS2, RGS9BP, RHBDD3, RHBDF1, RHEB, RHOBTB3, RHOC, RHPN2, RIC3, RIF1, RIMOC1, RIN1, RING1, RIOX2, RLN1, RMND5B, RNASE4, RNASEH2B, RNASEK, RNF10, RNF11, RNF121, RNF125, RNF13,
RNF144A, RNF167, RNF181, RNF185, RNF224, RNF31, RNF40, RNF5, RNFT2, RNH1, RNPS1, ROGDI, RPH3A, RPL10A, RPL15, RPL22, RPL35, RPL36AL, RPL7A, RPLP2, RPS11, RPS12, RPS15A, RPS16, RPS19,
RPS27, RPS6KA1, RPTN, RPTOR, RRM1, RRM2, RRM2B, RRN3, RRP15, RSPRY1, RTL6, RTN1, RWDD1, RYBP, RYR2, S1PR2, SACK1G, SALL3, SAMD10, SAMD14, SAMD4B, SAP30L, SARS2, SART1, SBK1,
SBNO2, SCAMP1, SCAMP3, SCARB1, SCCPDH, SCHIP1, SCNN1A, SCYL3, SDC4, SEC11A, SEC14L1, SEC16A, SEC24B, SECISBP2L, SELENOH, SEMA4B, SEMA5A, SEMA5B, SEMA6C, SEPHS2, SERPINB1, SERPINE1, SERTAD3, SESN1, SESN2,
SETDB2, SFN, SFR1, SFRP2, SFXN4, SGCB, SGCD, SGO2, SGPP1, SGSM3, SGTA, SGTB, SH3BGRL3, SH3BP5L, SH3PXD2A, SHC1, SHC4, SHCBP1L, SHE, SHISA2, SHKBP1, SHLD2, SHROOM2, SIL1, SIPA1,
SIPA1L2, SIRT3, SIX1, SIX4, SKIC8, SKIL, SLC12A4, SLC12A9, SLC15A1, SLC16A13, SLC16A9, SLC18A1, SLC19A1, SLC1A5, SLC20A1, SLC25A10, SLC25A24, SLC25A27, SLC25A28, SLC25A30, SLC25A33, SLC25A36, SLC25A39, SLC25A4, SLC25A5,
SLC26A11, SLC26A6, SLC27A1, SLC2A6, SLC30A10, SLC35A2, SLC35C1, SLC35F3, SLC35H1, SLC38A9, SLC39A11, SLC39A4, SLC43A2, SLC43A3, SLC49A3, SLC49A4, SLC4A4, SLC4A7, SLC4A9, SLC5A5, SLC5A6, SLC66A1, SLC6A3, SLCO4A1, SLCO4C1,
SLF2, SLIRP, SLMAP, SLX4IP, SMAD7, SMARCA4, SMC6, SMG5, SMPD1, SMPD4, SMPDL3B, SMTNL1, SMTNL2, SNAP47, SNAPC3, SNCB, SNED1, SNN, SNRPA, SNRPB, SNTB2, SNX1, SNX11, SNX14, SNX15,
SNX17, SNX21, SNX31, SOCS1, SOCS2, SOCS3, SOCS5, SON, SORBS1, SORBS3, SOS1, SOWAHB, SOX12, SP4, SPA17, SPAG6, SPAG7, SPAG8, SPATA2L, SPATA3, SPATS1, SPECC1, SPEF1, SPEF2, SPG7,
SPIN1, SPIN4, SPINDOC, SPINT1, SPN, SPPL3, SPRED2, SPRY2, SPSB3, SPTAN1, SPTB, SRD5A3, SRRM1, SRSF2, SRSF6, SRXN1, SS18, SS18L1, SSH1, SSTR2, ST13, ST14, ST6GAL2, STAM, STARD4,
STARD6, STAT2, STIL, STIM1, STIP1, STK10, STK35, STK38L, STRA13, STRA8, STRADA, STT3B, STX12, STX1A, STX8, STXBP4, SUDS3, SUSD4, SYF2, SYN3, SYNDIG1L, SYPL1, SYT1, SYT2, SYT7,
SYTL2, TADA2A, TADA3, TAF15, TAF3, TAF5L, TAF9, TAGLN3, TALDO1, TAP1, TARDBP, TBC1D10A, TBC1D23, TBC1D7, TBC1D9B, TBX15, TBX20, TCEA1, TCEANC, TDP1, TDRD3, TEAD3, TECPR1, TECR, TEF,
TEX10, TEX2, TEX22, TEX261, TFCP2L1, TFE3, TFF2, THOP1, THUMPD1, THYN1, TIAL1, TICAM2, TIGD3, TIMM10B, TIMM50, TMA7, TMBIM1, TMC6, TMED10, TMED9, TMEM102, TMEM106A, TMEM117, TMEM119, TMEM120A,
TMEM125, TMEM138, TMEM141, TMEM151A, TMEM154, TMEM161B, TMEM171, TMEM176B, TMEM203, TMEM229A, TMEM229B, TMEM243, TMEM256, TMEM38B, TMEM40, TMEM41B, TMEM43, TMEM47, TMEM50A, TMEM50B, TMEM80, TMEM87A, TMIE, TMPO, TMTC3,
TMUB1, TNFRSF19, TNIP1, TNNT1, TNRC18, TNRC6A, TOB2, TOLLIP, TOMM7, TOP1, TOP3B, TOPORS, TOR1A, TOX3, TPMT, TPT1, TRAP1, TRAPPC10, TRAPPC8, TRAPPC9, TRIM13, TRIM26, TRIM3, TRIM32, TRIM41,
TRIM59, TRIP12, TRIP13, TRMT10B, TRPC1, TRPM4, TSN, TSNAXIP1, TSPAN13, TSPAN14, TSPAN33, TSSC4, TTC12, TTC13, TTC21B, TTC34, TTC39C, TTC5, TTC7A, TTYH3, TUBA1C, TUBB4B, TUBG1, TXNDC11, TXNDC16,
TXNDC17, U2SURP, UACA, UBASH3B, UBC, UBE2D2, UBE2D3, UBE2F, UBE2L3, UBE2M, UBE2V1, UBE3B, UBL5, UBP1, UBQLN1, UBQLN4, UBR1, UBTD1, UBTF, UBXN1, UEVLD, UFL1, UGCG, UGDH, UGGT1,
UNC119, UNC50, UQCR11, UQCRH, UQCRQ, USF3, USP1, USP22, USP3, USP38, USP43, USP8, USPL1, UTP14C, UTP3, UVSSA, VAPA, VAPB, VARS1, VARS2, VDAC3, VDR, VGF, VGLL4, VPS51,
VSTM5, VSX1, VSX2, WBP1L, WBP2, WDR53, WDR75, WEE1, WFDC2, WIF1, WRNIP1, WWOX, WWTR1, XPNPEP1, XPNPEP3, XPO1, XPO6, XRCC5, YAF2, YARS2, YBX2, YEATS4, YIPF6, YPEL3, YWHAE,
YWHAG, YWHAH, YWHAQ, ZBED4, ZBTB37, ZBTB40, ZBTB7C, ZC3H12A, ZC3HAV1L, ZCCHC3, ZCCHC9, ZDHHC2, ZFAND4, ZFP28, ZFP37, ZFP42, ZFP57, ZFP64, ZFPL1, ZFPM1, ZFTRAF1, ZFYVE16, ZFYVE19, ZMYM2, ZMYND19,
ZNF175, ZNF2, ZNF213, ZNF235, ZNF24, ZNF274, ZNF280B, ZNF324, ZNF365, ZNF385A, ZNF395, ZNF408, ZNF410, ZNF438, ZNF48, ZNF516, ZNF519, ZNF536, ZNF583, ZNF592, ZNF597, ZNF608, ZNF613, ZNF644, ZNF646,
ZNF655, ZNF668, ZNF689, ZNF800, ZNFX1, ZNRF1, ZNRF3, ZPBP2, ZRSR2, ZRSR2P1, ZW10, ZXDC

Link: http://www.ncbi.nlm.nih.gov/gene/29842
